# secretory granule

Organism: Homo sapiens
Source: Harmonizome dataset COMPARTMENTS Text-mining Protein Localization Evidence Scores
Set type: cellular component
Association: protein-cellular component associations from automated text-mining of biomedical literature
Measurement: association by text-mining

A small subcellular vesicle, surrounded by a membrane, that is formed from the Golgi apparatus and contains a highly concentrated protein destined for secretion. Secretory granules move towards the periphery of the cell and upon stimulation, their membranes fuse with the cell membrane, and their protein load is exteriorized. Processing of the contained protein may take place in secretory granules. (Gene Ontology, GO_0030141)

Genes (1425):
ACR, CHGA, LTF, INS, SCG2, CHGB, VWF, POMC, ZP3, MPO, PRL, SST, GCG, CPE, SELP, DBH, NPS, CGB5, CGB7, CGB3, CALCA, MSH6, CGB8, PF4, GAST,
PPY, PAM, GP2, CMA1, RAB27A, PENK, ZP2, CTSG, F8, ACP3, SYP, NPPA, ABCA3, PPBP, SCG5, CCK, RAB3A, REN, LYZ, ENO2, SPAM1, CD63, RAB3D, ABCA12, NPY,
SLC18A2, ACRV1, DNAH8, ELANE, ALB, SYTL4, PRTN3, TRH, ZP4, SRGN, SFTPB, PCSK2, IAPP, NSF, GUSB, CEBPE, PTPRN, SCG3, SFTPC, GNRH1, CEACAM8, TAC1, HPS1, CPA3, CPA6,
GRP, TES, EPX, ANXA7, SNAP23, TH, ALPG, ALPL, ALPP, CD46, CPB1, PLA2G1B, AZU1, ITGAM, RNASE3, CALM3, CALM2, CALM1, HPS3, ZP1, PROS2P, CSN1S1, FLG, RAB27B, SLC30A8,
PDYN, STX4, FURIN, VAMP8, BPI, SYT1, SOX17, MMRN1, PTH, AP3B1, PCSK1, VIP, PNMT, CTRL, DPY19L2, VAMP3, STX2, RPH3A, SYCN, CRISP2, AVP, VAMP2, RAB3B, NGF, SYT7,
ANXA2, VGF, STXBP1, BPIFA2, RNASE2, VAPA, DECR1, IZUMO1, SPAG9, ZPBP, PYY, CTSB, GSC2, CD34, GHRH, CAT, C5AR1, HPS4, CADPS2, FOXA2, NTS, ATP12A, LORICRIN, ATP4A, FTH1,
ADAMTS13, FTL, TCP11, STX3, CLC, TSHB, MNX1, SPATA16, STX6, UNC13B, PLAT, KLK1, KLK11, FOXM1, CAMP, BLOC1S6, ANGPT2, ACRBP, CXCL8, UNC13D, MGAM, IVL, CRH, ADAM2, HBA2,
SYT4, SYT3, ICA1, CSF2, VAMP4, STX1A, VAMP1, HBA1, FN1, LCN2, MARCHF7, RAB26, RAB38, CHRD, PROM1, BDNF, ASTL, STXBP3, SFTPD, MYO5A, B3GAT1, ACE, ZAN, SYT6, CTSD,
HSPA9, ITGA2B, ATP6V0A1, SLC30A10, NAPA, SPACA3, PLCZ1, GOPC, CR1, CAPS2, REG3A, TF, SPACA1, GH1, DNAJC5, RAB2A, RAB1B, TGFB1, OVGP1, MIXL1, PRSS1, HPS5, RAP2B, PCSK4, ADM,
SCAMP2, MLN, STXBP2, THBS1, SAR1A, ARF3, NT5E, SOD2, AQP5, REG1A, SYT2, LYZL4, NIPAL4, ANXA1, VCL, CPA4, KLK8, STXBP5, NKX2-1, PRF1, GBA1, SERPINB1, TMEM79, PRDX6, RAB3C,
ADCY2, GAL, RAB37, PNLIP, TNF, KIFC1, CADPS, TGOLN2, DKKL1, CD79A, PLG, F5, UNC13A, PCSK6, CSNK2A2, GSC, LAMP1, RAB28, ANXA5, BMP4, GNAS, TCN1, SPINK5, MUC5B, ANXA4,
OTX2, SYT9, STATH, DNAJB6, RESP18, F2R, MMP8, ATP8A1, CCIN, RALA, GPX5, GCK, ALOX12B, GPX4, PATE4, ARF6, CLGN, PATE2, DCXR, SCGB1A1, PNN, LYZL6, MMP9, PCSK1N, VPS33B,
PGR, GLB1, FGF2, GPX1, LEP, SPA17, CTSH, F2RL1, PICK1, TEX101, OR1J2, PGC, IL11, SPINK2, ACHE, IGF1, PLD1, TG, OXT, CATSPER1, SYN1, INSM2, BLOC1S5, PITPNB, SPESP1,
TPSAB1, DMBT1, AMY2A, PEBP1, TMPRSS15, RAC2, RAPGEF4, GIP, CD9, ADCYAP1, HCK, SPACA4, FUT4, SELL, IL5, GAD2, ECRG4, CLCN3, CPLX2, GHRL, TGM1, ATP11A, KLK3, TSPO, SELE,
PF4V1, ANXA3, IL1B, CYB561A3, CD55, ANXA6, CYP51A1, SHH, CELA1, MFGE8, DPEP3, CTSC, DPEP2, CTSS, NTF3, SLC35D3, ARSA, BHLHA15, CDSN, DEFA3, CDK20, CD44, AKT1, SLC18A3, CA2,
PIWIL1, ABCC8, RAPGEF3, CRISP3, THBD, CD177, FCGR3A, EOMES, MIF4GD, F3, GSTM5, PLA2G5, KITLG, CTSL, UMOD, SCIN, CGA, RAB8A, LYST, WBP2NL, ICAM1, DEFA4, ZNHIT2, FSHB, ACSM2A,
KRTDAP, RNASEH2A, SC5D, TNP2, PRM1, SNTB2, SAA2, PLA2G2A, ANXA11, MGAT4C, NPPB, EQTN, TYRP1, MUC19, CDC42, SELPLG, FABP9, SNAP25, WDR72, PCLAF, G6PC1, KNG1, MELK, TESMIN, AQP12A,
H1-7, SERPINE2, TXNDC8, CEL, TBX1, VEGFA, LAMP2, HDC, SRC, ALOXE3, FOXH1, AGT, TSSK2, CD99, DYNLT2B, PGAM4, SAA1, PCSK7, GSTA3, PAEP, ARF1, GSTA4, GSTA2, FGF7, FGF8,
LPO, TPST2, GSTA1, PTPN3, RAB18, DDC, SEMG1, UGCG, WRNIP1, ATP6AP1, PKDREJ, BNC2, PATE3, LYZL1, LYZL2, VSTM2A, CAPN11, SERPINC1, CDH5, NBEA, NOS3, GZMB, SYTL2, NOG, DYDC1,
TSKS, PCDHA3, PI4KB, SERPINA4, NCS1, ZNF77, PHF5A, TFRC, PRSS3, ALX1, RIMS2, ITPR3, HSPD1, CXCR2, SERPINE1, PLD2, A4GNT, MCM8, CSH1, PRSS45P, MTBP, FGR, CELA3B, CD59, CASP14,
PCNA, PHF13, RAC1, SMCP, CD36, MYLK, FLT1, PTPN11, CA6, CPM, GZMA, SNAPIN, DNM1, CALR, PTHLH, TPST1, NDST2, TPH1, CSH2, PTPRN2, MLPH, ITPR1, VCAM1, ACTG1, ACTB,
SFTA2, NCAM1, EXPH5, KLK7, GLIPR1, RAC3, SLC18A1, PRSS58, LEPR, AMELX, SIGLEC10, CYBA, CSF3R, GZMK, ALX4, MUC7, FGF1, CYBRD1, GNAQ, OPRM1, ITLN2, GGN, DYNLT4, AMELY, EXT2,
P2RY2, AFP, SLC17A7, AFTPH, TREML1, RALGDS, CHAT, IL2, RNASE6, KDR, LRBA, TFF1, TEKT1, ADCY10, CD4, DNTT, TPSG1, SPINK13, CTSE, PDPN, HAND2, RAB33A, MARCKS, SLC30A5, CRHBP,
DEFB4A, GSN, ARMC9, EXT1, RNPEP, NPR1, PTPRD, SCRG1, NASP, SHBG, LYN, RALB, SSTR2, PPFIA3, BTC, RTN1, TMEM45A, SPARC, EDN1, GLIPR1L1, PTPN12, AQP1, LDHC, BOC, TP53I3,
IL13, SORT1, PIP5KL1, CCL26, FPR1, STAB2, PTF1A, PTGDS, LHX6, PLAU, ECI1, RABGGTA, NEUROD1, ALDH3A2, CDIPT, ALLC, SCAMP1, SEBOX, LCN6, CLIP2, ARFIP1, CAGE1, THPO, RAPGEF5, GHSR,
GDI2, CPA1, FUT5, SCGB3A1, UBQLN3, CDH1, P2RX1, SLC9B2, GUCY2C, SLC17A8, GPR162, BSPH1, LYPD4, NMS, TPD52, A2ML1, B2M, YES1, ETV6, GOT2, TUBA1A, SOX2, NACAD, LBP, MRPS31,
HSPA4, SPECC1, SCGB3A2, LNPEP, PPFIA1, TFPI, CHST7, RIMBP3, VDAC2, CLEC3B, SLC2A1, RAB15, ABL2, LHX1, LPCAT3, PAX4, EGFR, CALB1, CST4, GNA15, FES, UBR7, ESR1, PLA2G10, APP,
HCRT, CXCL1, PDE1A, H1-6, FCN1, PRDX5, GNA11, PER1, KLK5, USE1, IGSF3, MCAM, TRPV1, KCNJ11, GPAT2, FA2H, SH3GLB2, GPAT3, ADSL, ELOVL4, GPAM, CEACAM6, TSR2, DAND5, CXCR1,
PIP5K1B, PIP5K1A, ZIC1, ZFYVE26, PDXP, RGS19, HPD, HPS6, CACNA1B, GP6, ANXA8, SLC25A16, RAB43, CBARP, BPIFA1, ALOX5AP, TSR1, BLOC1S4, IRX2-DT, ETV1, YKT6, SPINK1, ABR, SETDB2, TBC1D10B,
RAB32, RAB6C, OTP, RAX2, MS4A2, MALL, EVX1, DTNBP1, G2E3, MSX1, PADI6, PTPN9, ANKRD49, APLN, ZBTB14, ECE1, DPP10, NANOG, HLA-A, CCKAR, SKIC3, CEBPD, FOXB1, GAS6, MAMDC4,
MREG, HPSE, MSI2, SMPD2, DLX1, KLK6, FLG2, DEFB103B, IRF2BP1, RUNX1, ITPRID2, PROC, ACP2, FCGR2A, BLOC1S3, ATG2B, CLCN2, STX11, CAPN1, DNMBP, FABP7, PCCA, CRTAC1, SMAD5-AS1, ZG16B,
LMX1B, REG1B, DAZL, ATP6V0E1, SDF4, CAMTA1, GYS2, NYNRIN, ST8SIA6, PROS1, PRG3, WNT3, OLFM4, HOXA1, MIR137, KLF2, SOX3, WNT3A, IGHG2, PKNOX2, LYVE1, NANOS3, FETUB, LHX8, NES,
SLC24A5, SYT5, DSG1, DPEP1, KRT80, UXT, EPHA3, CCNB2, ABCC5, CYP4F22, RAB31, SMPD1, DSC1, ANGPT1, COX5A, GGA2, CTSV, CCDC27, CHKA, P2RX4, BMP2, TNFRSF10D, MSX2, RAB41, SMAD2,
LAMP3, SCNN1A, VIPAS39, GDF9, VPS33A, TRIM33, PPCDC, THBS4, GPHRB, GPHRA, IMPACT, ELOVL3, HRNR, PIP5K1C, ANXA13, PRDM14, HDGF, CCL3L1, B4GALT6, GTF2IRD1, HOXD4, LRRC38, ALDH1A3, DICER1, MYLK2,
JMY, NOX5, NPM2, PGLYRP1, SOX6, DPY19L3, STXBP4, HECW2, STS, ATP8B3, UAP1, PNMA6A, PPBPP1, FGF4, DCHS2, POMT2, ENTPD1, TMEM190, PPARA, SLC2A4, WNT2, KIF1A, CALCRL, PFKFB4, HSPA2,
STX7, CCL17, PYCARD, CTRB2, ELSPBP1, CYTH2, FRZB, CNOT1, TBC1D10A, MAP3K11, CABP7, ISL1, PCTP, ABCF2, TNFRSF10C, HYAL3, EGLN1, FUT9, AKAP4, ATP5F1E, LILRA6, IGFBP7, DMBX1, CHST8, HOXD10,
PLA2G12A, WBP2, DCAF7, TRIP12, BOD1, TYR, ENOX1, ESAM, ITLN1, STK31, CNGA1, MAGEE1, RAMP2, CYLC2, DRC9, CUX1, SAC3D1, L1CAM, WNT1, DLX5, MARCHF11, PHF7, AMPH, SYT8, CLPS,
CER1, RPTN, CPLX1, TALDO1, FBXO43, VASP, TBX6, SPAG8, SH3RF1, DNAJC5B, NACA3P, SLC30A2, DEGS2, TREX1, CXCL12, SIX6, CTRB1, RAB2B, PHTF1, PAFAH1B2, CES2, SLC34A1, LIG3, GADD45G, SLC40A1,
ARPC2, GDF5, PAFAH1B3, TNP1, ZNF436, GBA2, MIR4315-2, MIR4315-1, EMSY, GNPDA1, GPR83, SLC45A2, PLA2G3, SCAMP5, TMOD4, ATP6V1D, SRI, AATF, GLRA3, SPANXA1, SPANXA2, SYTL5, TRAP1, KCNK6, BMPER,
MRC1, PLVAP, SMR3B, RFK, TIE1, F7, GLO1, UHMK1, FASN, PSMD8, GCSH, ABHD5, SNX19, RBM23, SYNGR2, FOS, IL1A, SP3, FNDC3A, SLC13A3, BSN, GLRB, USO1, GFI1, GLG1,
SERPINA1, OCA2, UCHL3, VPS13A, SNAP29, HYAL4, SOCS5, F2, AKAP8, RAB4B, TNFRSF11B, TEKT3, ATP6V1H, REST, RAB11B, MMP25, VPS54, DEFB103A, MSI1, GABRA1, APPBP2, SEC23IP, LRP5, TYSND1, PRM2,
CALN1, SUN5, HOXA2, SPRR3, PAX6, ING3, CSTF2T, CLK3, FUT6, SHC1, COL11A2P1, ABCG1, COL11A1, HOXB9, DEFB126, SLPI, LALBA, AQP11, ERF, AZGP1, SERPINA5, HPN, CSF3, ZPBP2, ENTPD8,
KPNA6, AIM2, FPR2, WWP2, INSR, MFSD8, BHLHE41, PICALM, CTSZ, ENG, CLEC11A, CAMK4, PRKD2, INPP5D, ABCA1, BMI1, COL3A1, DLX3, ARF4, MPL, TCOF1, ADAM9, ADAMTS10, RUNDC3A, EPPIN,
RANBP9, CBLIF, SLC11A1, HLX, ECE2, GGNBP1, H1-1, GCA, MAPK10, BMP5, TBX2, INHBA, PAX9, CARTPT, MAN2A2, EYA1, MTA1, RBBP5, CAPZA3, OPRK1, DYRK1B, ARPC3, CR2, TGM6, SH3PXD2B,
C1QBP, RASGRF1, CATSPER4, LCN8, CST6, PROX1, CYP4F2, CHPT1, PER2, FLOT2, SLC6A4, ARF5, CLIP1, SYNRG, RPL8, GALNT3, IL33R, SRRM1, VDR, PRCD, PTPN7, SELENBP1, DDX4, PLIN2, MYO5C,
PLA2G2D, CREM, LGALS7, C4BPA, SYPL1, TBC1D4, LDLR, TMED10, AMER1, SMAD4, EMILIN1, PZP, FGF3, DSC3, HOXA5, XPNPEP2, CATSPER3, CKB, PTCH1, MAPK3, ADAM15, PLAUR, CFC1, SPAG11A, CYP27B1,
GATA1, STX1B, NOTCH3, KLKB1, PFN3, YWHAH, CALR3, ENTPD3, TLN1, SEC23A, CCNB1, STMN3, USP8, ASPA, PINX1, DUSP9, CCL18, RAB22A, SLC7A4, ACVR2A, NOTCH2NLA, PLBD2, ENPP2, PHF21A, ABCA7,
PHOX2A, HIF3A, GSX2, CABP1, CD47, LAMA5, NCF2, SCAMP3, NOTCH2, BMP7, LDB1, VMP1, SLC3A1, OLIG2, SZRD1, HLA-C, AGBL4, CPD, PPARD, PLA2G15, CPB2, GDF2, SPAG11B, JAM3, CARS1,
BTG3, MRPL13, GNPAT, COMP, HSF1, IL2RG, RAB11A, CRCP, GABBR1, S100A10, FOXC1, CEPT1, HYAL2, RBP3, KRT7, C4B, KCNQ1, PRDX4, RLN3, EXOC2, GPX2, TCHH, ASCL1, MRAP, C2,
GRK4, CSPG4, ADORA2A, SOX1, KRT16, ABCG2, SPAG7, STX10, STK17B, CFD, GANC, FFAR2, DKK1, PHB2, FGF5, ENGASE, AGFG1, DUSP2, MEFV, CLNK, PLIN4, SFRP4, BCS1L, PPP1CC, RCAN2,
SGMS2, RAP1A, EN2, PRICKLE1, GCNT4, NOTCH1, DDX3Y, DBT, TNFRSF11A, ITGA6, NOTCH4, PDGFA, SERPIND1, SNX17, ZFX, CHN2, PATE1, TAC3, NT5C, ACTR2, POU5F1B, SUPT20H, AURKAIP1, USP9X, FOXC2,
SPEF2, ARSL, SRSF10, NAPSA, DKK3, CD69, HRG, CCL24, GOLGA3, SLC6A2, EEA1, STAT3, ECM1, EMP1, PIGG, MCRIP2, MRC2, GGT2P, SCARF1, MAST4, SLIRP, STRA8, AQP7, IGLL5, CCL7,
YWHAG, CCL21, SLC32A1, PKD1, CDC25C, TEKT2, CDC16, MAT1A, VDAC3, ADGRG2, TNFAIP2, CLDN18, DBI, ARSD, CATSPER2, TECTA, MSMB, GCNT1, RYR3, PTEN, LIPA, TNFRSF10A, IL3, PDGFRA, LRRK2,
SLC11A2, CDKN2B, OSBP2, IFI30, FCGR1A, PDX1, SIX3, KLF4, POU2F3, MAEL, NR6A1, INPP5J, WFDC2, SEC23B, GGT1, NDST1, ABCC4, NKX2-2, NPC1, AIRE, GDF6, RAMP1, ITPR2, EPCAM, GTF2I,
LRPAP1, SLC20A2, SBDS, VEZF1, KTN1, SRCIN1, CCL22, CNOT2, APLP2, SIL1, MADD, DPP7, DUOX1, GCNT2, SLURP1, HADHA, PODXL, DPP8, EWSR1, FST, TFDP3, AMACR, DPP9, SYK, OCM,
BMP1, PSMC1, PNOC, BMP15, UPF2, WASH7P, FZD8, DUOXA1, RNF19A, PRAME, MYH2, H2BC26, CAV1, H2BC18, H2BC5, H2BC9, HK1, S1PR3, PLB1, CYBB, H2BC7, H2BC4, WASH6P, HERC1, IFITM2,
CCM2, H2BC1, RAP1GAP, UBE2I, ARID1A, PRKACA, WASHC1, MGLL, CACNA1G, PLCB1, SULT1E1, CD48, COL18A1, EDA, PKD2, HMMR, LNX1, PDCD4, APLNR, GLRA1, RHOB, LGMN, OCM2, GAPDH, DNM2
